# Notch binding (GO:0005112)

Organism: Caenorhabditis elegans
Source: WormEnrichr library GO Molecular Function AutoRIF Predicted zscore
Set type: genes predicted for the term from their co-expression with genes already linked to it

Genes (200):
act-2, alg-5, ani-1, aph-1, apr-1, ari-1.4, arle-14, asd-1, athp-2, bath-42, baz-2, bltp-2, brf-1, C02F12.8, C17H11.2, C25A11.2, C49F5.6, C50B6.3, C50E3.5, C50F2.2, cam-1, cbp-1, ccr-4, cdl-1, ced-4,
ceh-58, cfp-1, chtl-1, citk-1, coh-1, cpna-3, csb-1, cyb-2.2, cyk-4, daf-1, daf-18, dcap-2, dnj-5, dpy-28, dscc-1, dvc-1, efl-1, egl-27, ekl-5, emb-5, ergo-1, F12F6.1, F14H3.5, F18A1.7, F19B10.5,
F23D12.2, F26G5.1, F31A3.5, F31F6.2, F41G3.6, F46B6.5, F48A11.4, fbxa-170, fsn-1, gei-6, gex-5, gid-1, gld-3, glp-1, gls-1, gon-14, gon-4, hcp-6, hda-1, hil-5, hmp-2, hsr-9, hst-6, icp-1, ifet-1,
ing-3, inx-7, isw-1, jhdm-1, jmjd-2, K09E3.7, kin-4, lag-1, larp-5, lat-1, let-526, lex-1, lin-36, lsd-1, maco-1, mbk-2, mbtr-1, mcd-1, mcm-3, mcm-7, meg-1, meg-2, meg-3, meg-4, mel-26,
mes-1, mes-4, mex-1, mex-5, mex-6, mig-5, mom-2, mrg-1, mtm-3, nasp-2, nhr-20, noca-1, npp-10, npp-8, num-1, oma-2, orc-1, otub-4, pak-2, panl-3, patr-1, pbrm-1, phf-10, picc-1, pie-1,
pig-1, pis-1, plk-1, pole-1, pos-1, pqe-1, pqn-20, pqn-59, pqn-65, prp-8, ptr-2, puf-6, puf-7, pup-2, R07E4.5, R09F10.3, rbr-2, rcor-1, rde-10, rif-1.1, rig-4, rnr-1, rsa-2, samp-1, sgo-1,
spat-3, spd-2, spn-4, sqv-5, srgp-1, sumv-1, sup-17, supr-1, sur-2, swsn-4, swsn-7, T07F8.4, T09B9.1, T11G6.5, tag-266, tam-1, tba-1, tbp-1, tbx-36, tlf-1, tlk-1, tmem-131, tol-1, top-2, trcs-1,
trcs-2, tres-1, ttc-17, ubr-5, ulp-2, unc-40, unc-71, usp-46, vab-1, W05H9.2, wdr-20, wnk-1, xpo-1, Y48G1C.8, Y50D4C.6, Y67H2A.10, ZC53.1, zen-4, zif-1, zipt-11, ZK524.4, ZK829.9, ztf-3, ztf-8, zyg-11
